GO term: corticosterone 18-monooxygenase activity
Species: Macaca mulatta
Database: Gene Ontology annotations
Description: Catalysis of the reaction: corticosterone + reduced adrenal ferredoxin + O2 = 18-hydroxycorticosterone + oxidized adrenal ferredoxin + H2O.
Identifier: GO:0047783
Synonyms: corticosterone 18-hydroxylase activity
Parent terms: is a oxidoreductase activity, acting on paired donors, with incorporation or reduction of molecular oxygen, reduced iron-sulfur protein as one donor, and incorporation of one atom of oxygen
Aspect: molecular function
Evidence codes: IBA biological aspect of ancestor

Genes annotated directly (2):
- CYP11B1 (cytochrome P450 family 11 subfamily B member 1): enables, IBA
- CYP11B2 (cytochrome P450 family 11 subfamily B member 2): enables, IBA
